Organism: Caenorhabditis elegans
Source: Gene Ontology annotations
Aspect: biological process
Evidence codes: IGI genetic interaction; IMP mutant phenotype

Genes annotated directly (9):
- crml-1 (CARMIL pleckstrin homology domain-containing protein): involved in, IGI with unc-34 PMID:19244282
- pmk-3 (Mitogen-activated protein kinase pmk-3;mitogen-activated protein kinase): involved in, IGI with rpm-1, mak-2 PMID:19737525
- rpm-1 (E3 ubiquitin-protein ligase rpm-1): involved in, IGI with pmk-3, mak-2 PMID:19737525; IGI with cebp-1 PMID:19737525; IGI with cebp-1, mak-2 PMID:19737525; IGI with mak-2 PMID:19737525
- mak-2 (MAP kinase-activated protein kinase mak-2): involved in, IGI with dlk-1 PMID:19737525; IGI with pmk-3, rpm-1 PMID:19737525; IGI with rpm-1 PMID:19737525; IGI with rpm-1, cebp-1 PMID:19737525; 1 more
- dlk-1 (Mitogen-activated protein kinase kinase kinase dlk-1): involved in, IGI with cebp-1 PMID:19737525; IGI with mak-2 PMID:19737525
- mig-32 (Polycomb group RING finger protein 3 homolog mig-32): involved in, IMP PMID:19211678
- let-756 (Protein let-756): involved in, IMP PMID:15134634
- hlh-3 (Helix-loop-helix protein 3): involved in, IMP PMID:18586090
- cebp-1 (CCAAT/enhancer-binding protein homolog 1): involved in, IGI with dlk-1 PMID:19737525; IGI with rpm-1 PMID:19737525; IGI with rpm-1, mak-2 PMID:19737525; IGI with mak-2 PMID:19737525

Further genes annotated to more specific terms (5):
- clec-38 (C-type lectin domain-containing protein 38)
- rig-6 (Contactin rig-6)
- slt-1 (Slit homolog 1 protein)
- unc-40 (Netrin receptor unc-40)
- unc-53 (Adapter protein unc-53;Calponin-homology (CH) domain-containing protein)

GO term: regulation of axon extension involved in axon guidance
Any process that modulates the frequency, rate or extent of axon extension involved in axon guidance.
Identifier: GO:0048841
Parent terms: is a regulation of axon extension
Regulates: regulates axon extension involved in axon guidance
Child terms with annotated genes: positive regulation of axon extension involved in axon guidance (2); negative regulation of axon extension involved in axon guidance (4)
